# regulation of translation at presynapse, modulating synaptic transmission

Organism: Drosophila melanogaster
Source: Gene Ontology annotations
Aspect: biological process
Evidence codes: IBA biological aspect of ancestor; IDA direct assay; IMP mutant phenotype

Any process that modulates synaptic transmission by regulating translation occurring at the presynapse.

Genes annotated directly (2):
- Fmr1 (Fragile X messenger ribonucleoprotein 1): involved in, IBA
- Thor (thor): involved in, IDA (occurs in neuromuscular junction) PMID:27525480; IDA (occurs in glutamatergic synapse) PMID:27525480; IMP (occurs in neuromuscular junction) PMID:27525480; IMP (occurs in glutamatergic synapse) PMID:27525480

Identifier: GO:0099577
Parent terms: is a presynaptic modulation of chemical synaptic transmission; is a regulation of translation at synapse, modulating synaptic transmission; is a regulation of translation at presynapse
